mTOR signaling pathway
Mus musculus, miEAA, KEGG mature

microRNAs (277):
mmu-miR-499-5p, mmu-miR-381-3p, mmu-miR-876-5p, mmu-miR-29b-1-5p, mmu-miR-34a-5p, mmu-miR-7a-5p, mmu-miR-3470a, mmu-miR-511-5p, mmu-miR-18a-5p, mmu-miR-195a-5p, mmu-miR-206-3p, mmu-miR-362-5p, mmu-miR-3065-5p, mmu-miR-1958, mmu-miR-504-5p, mmu-miR-7a-2-3p, mmu-miR-449a-5p, mmu-miR-301a-3p, mmu-miR-1983, mmu-miR-451a, mmu-miR-1b-5p, mmu-miR-212-5p, mmu-miR-223-3p, mmu-miR-539-3p, mmu-miR-363-5p,
mmu-miR-466m-3p, mmu-miR-335-3p, mmu-miR-362-3p, mmu-miR-15b-5p, mmu-miR-344f-3p, mmu-miR-149-5p, mmu-miR-511-3p, mmu-miR-182-5p, mmu-miR-466d-3p, mmu-miR-5116, mmu-miR-340-5p, mmu-miR-466o-3p, mmu-miR-139-5p, mmu-miR-375-3p, mmu-miR-466k, mmu-miR-697, mmu-miR-3473a, mmu-miR-3113-5p, mmu-miR-145a-5p, mmu-miR-9-5p, mmu-miR-34c-5p, mmu-miR-15a-5p, mmu-miR-207, mmu-miR-546, mmu-miR-26b-5p,
mmu-miR-1192, mmu-miR-466d-5p, mmu-miR-92a-2-5p, mmu-miR-365-3p, mmu-miR-291b-3p, mmu-miR-26a-5p, mmu-miR-466f-3p, mmu-miR-669b-5p, mmu-miR-667-3p, mmu-miR-125b-5p, mmu-miR-7a-1-3p, mmu-miR-126a-3p, mmu-miR-703, mmu-miR-449b, mmu-miR-669o-3p, mmu-miR-10a-5p, mmu-miR-758-3p, mmu-miR-129-5p, mmu-miR-804, mmu-miR-710, mmu-miR-466q, mmu-miR-3064-3p, mmu-miR-194-5p, mmu-miR-5125, mmu-miR-24-3p,
mmu-miR-183-5p, mmu-miR-466l-3p, mmu-miR-669a-3p, mmu-miR-346-3p, mmu-miR-1898, mmu-miR-297a-5p, mmu-miR-221-3p, mmu-miR-152-3p, mmu-miR-466j, mmu-miR-1199-5p, mmu-miR-669a-3-3p, mmu-miR-503-5p, mmu-miR-5135, mmu-miR-706, mmu-miR-3059-5p, mmu-miR-16-5p, mmu-miR-1a-3p, mmu-miR-214-3p, mmu-miR-290a-5p, mmu-miR-669c-3p, mmu-miR-378a-3p, mmu-miR-669o-5p, mmu-miR-3090-5p, mmu-miR-3471, mmu-miR-151-5p,
mmu-miR-216a-5p, mmu-miR-466h-5p, mmu-miR-666-3p, mmu-miR-188-3p, mmu-miR-675-3p, mmu-miR-27a-3p, mmu-miR-5101, mmu-miR-494-3p, mmu-miR-344e-3p, mmu-miR-154-5p, mmu-miR-693-5p, mmu-miR-495-3p, mmu-miR-873a-5p, mmu-miR-412-3p, mmu-miR-142a-5p, mmu-miR-7b-5p, mmu-miR-466c-3p, mmu-miR-1896, mmu-miR-342-3p, mmu-miR-717, mmu-miR-883b-3p, mmu-miR-101a-3p, mmu-miR-126a-5p, mmu-miR-323-3p, mmu-miR-696,
mmu-miR-3097-3p, mmu-miR-20a-5p, mmu-miR-687, mmu-miR-425-5p, mmu-miR-741-3p, mmu-miR-883a-3p, mmu-miR-155-5p, mmu-miR-466i-5p, mmu-miR-466p-3p, mmu-miR-188-5p, mmu-miR-410-3p, mmu-miR-203-3p, mmu-miR-205-5p, mmu-miR-23a-5p, mmu-miR-3085-3p, mmu-miR-30e-5p, mmu-miR-466e-3p, mmu-miR-17-5p, mmu-miR-532-3p, mmu-miR-3074-2-3p, mmu-miR-669e-5p, mmu-miR-329-3p, mmu-miR-486a-5p, mmu-miR-31-5p, mmu-miR-466a-3p,
mmu-miR-466n-3p, mmu-miR-296-3p, mmu-miR-370-3p, mmu-miR-3971, mmu-miR-3086-3p, mmu-miR-136-5p, mmu-miR-350-3p, mmu-miR-673-5p, mmu-miR-150-5p, mmu-miR-669c-5p, mmu-miR-654-3p, mmu-miR-1927, mmu-miR-376c-3p, mmu-miR-96-5p, mmu-miR-96-3p, mmu-miR-669j, mmu-miR-339-5p, mmu-miR-467f, mmu-miR-143-3p, mmu-miR-3078-5p, mmu-miR-343, mmu-miR-344d-3p, mmu-miR-694, mmu-miR-541-5p, mmu-miR-99b-5p,
mmu-miR-217-5p, mmu-let-7b-5p, mmu-miR-103-3p, mmu-miR-204-5p, mmu-miR-148a-3p, mmu-miR-369-3p, mmu-miR-875-5p, mmu-miR-222-3p, mmu-miR-144-3p, mmu-miR-133a-3p, mmu-miR-199a-3p, mmu-miR-19a-3p, mmu-miR-181a-5p, mmu-miR-1906, mmu-miR-463-3p, mmu-miR-1195, mmu-miR-466l-5p, mmu-miR-466f-5p, mmu-miR-669f-3p, mmu-miR-324-3p, mmu-miR-212-3p, mmu-miR-146a-5p, mmu-miR-878-3p, mmu-miR-344-3p, mmu-miR-3082-5p,
mmu-miR-3098-3p, mmu-miR-568, mmu-miR-351-5p, mmu-miR-3064-5p, mmu-miR-377-3p, mmu-miR-132-3p, mmu-miR-29c-3p, mmu-miR-669k-3p, mmu-miR-1941-3p, mmu-miR-297b-3p, mmu-miR-497a-5p, mmu-miR-467g, mmu-miR-484, mmu-miR-709, mmu-miR-665-3p, mmu-miR-3087-3p, mmu-miR-211-5p, mmu-miR-3089-5p, mmu-miR-5127, mmu-miR-29b-3p, mmu-miR-669h-3p, mmu-miR-5110, mmu-miR-664-3p, mmu-miR-692, mmu-miR-2183,
mmu-miR-590-3p, mmu-miR-10b-5p, mmu-miR-101b-3p, mmu-miR-3966, mmu-miR-1928, mmu-miR-878-5p, mmu-miR-185-5p, mmu-miR-298-5p, mmu-miR-449c-5p, mmu-miR-669m-3p, mmu-miR-742-3p, mmu-miR-3095-5p, mmu-miR-98-5p, mmu-miR-1936, mmu-miR-683, mmu-miR-301b-3p, mmu-miR-292a-5p, mmu-miR-322-5p, mmu-miR-882, mmu-miR-208a-5p, mmu-miR-3964, mmu-miR-466i-3p, mmu-miR-669m-5p, mmu-miR-21a-5p, mmu-miR-466g,
mmu-miR-184-3p, mmu-miR-19b-3p, mmu-miR-34b-5p, mmu-miR-199a-5p, mmu-miR-3102-5p, mmu-miR-224-5p, mmu-miR-3473c, mmu-miR-669i, mmu-miR-1903, mmu-miR-489-3p, mmu-miR-466h-3p, mmu-miR-124-3p, mmu-miR-342-5p, mmu-miR-345-3p, mmu-miR-1907, mmu-miR-883a-5p, mmu-miR-466m-5p, mmu-miR-374b-5p, mmu-miR-544-5p, mmu-miR-323-5p, mmu-miR-140-5p, mmu-miR-466b-3p, mmu-miR-448-3p, mmu-miR-3072-3p, mmu-miR-335-5p,
mmu-miR-29a-3p, mmu-miR-3058-5p
